# corticotropin-releasing hormone receptor binding

Organism: Xenopus tropicalis
Source: Gene Ontology annotations
Aspect: molecular function
Evidence codes: IBA biological aspect of ancestor

Binding to a receptor for corticotropin-releasing hormone (CRH), a polypeptide hormone involved in the stress response. It is released by the hypothalamus and stimulates the release of corticotropin by the anterior pituitary gland.

Genes annotated directly (1):
- cdyl2 (chromodomain Y like 2): enables, IBA

Further genes annotated to more specific terms (4):
crh crh.2 ucn3 gnao1

Identifier: GO:0051429
Synonyms: corticotropin releasing factor receptor binding; corticotropin-releasing factor receptor binding; CRF receptor binding; CRH receptor binding; CRHR binding
Parent terms: is a peptide hormone receptor binding; is a neuropeptide receptor binding
Child terms with annotated genes: corticotropin-releasing hormone receptor 1 binding (3); corticotropin-releasing hormone receptor 2 binding (3)
